Transcription factor: IRX2 (iroquois homeobox 2)
Species: Homo sapiens
Database: ChEA3 tissue library, ovary
Content: genes co-expressed with the factor in samples of this tissue

Co-expressed genes (300):
IRX2-DT, GATA3, CRH, TPSP2, FOXI1, DUSP13B, PSMD6, CYP4F22, EEF1A2, VGF, ATP5F1AP2, RPSAP53, CTD-2086L14.1, NME1-NME2, RPSAP17, MAOB, RPSAP66, LIN7A, PPIAP14, PRDX1P1, RTN4RL1, IRX4, SPMAP2, RP11-77O7.1, PPM1D,
RP11-514P8.7, TRIM37, RNFT1P3, AC073900.4, BATF, HEATR6, SULT2B1, RPL23AP48, RPSAP10, CIB3, RPL7AP58, UBE2HP1, CTD-2576F9.1, RPL10P15, RP11-64K12.1, EEF1GP1, CLPSL2, RPS17P13, SLC25A5P6, SPTSSB, SPTSSA, G6PD, RP11-745A24.2, NCOA3, RPL36AP39,
HSPB1P2, RPSAP39, AC004129.9, CYCSP39, RPL17P43, KLF17P2, MRPL35P2, RPSAP32, EEF1B2P4, RPSAP29, PPIAP31, RP11-283C24.2, RPSAP19, MSRB2, RPS8P10, RP11-646D13.1, SMARCD2, RPSAP45, RP11-371A22.1, KRT18P28, RPL7AP4, RPS24P8, RPL7AP25, PPIAP23, RPL36AP45,
NHP2P2, PHB1P20, RP11-983G14.3, CTC-550B14.1, NOC2LP1, KRT32, CDK7P1, KRT18P25, RPL23AP96, DBNDD1, TNFRSF18, KRT18P10, ATP5F1EP2, RPSAP43, SPATA2L, RP11-184C23.1, RPSAP7, RPL12P41, RPL7AP66, RP11-621K7.1, RP11-324J13.1, RHOD, HSPB1P1, AC018755.16, ELF5,
AC104843.3, RPL13P12, SULF2, AC007365.4, RPS17P2, BCAS2, RPL13P, ATP6AP1, AC073072.7, CTD-2192J16.15, RP11-448N11.2, RPL12P10, SYT12, EIF4A1P4, ANXA9, KRT18P35, BOLA1, RP11-107F6.4, RPL4P1, RPSAP76, ZNRF1, LRRC10B, PFDN4, RPSAP8, KRT18P50,
ZG16B, RPSAP46, RPSAP5, KB-1683C8.1, N4BP3, TUBD1, FAM178B, ACOT4, IRX5, NTRK2, RP11-1085N6.1, RPL23AP37, TRBV20OR9-2, RPSAP42, NELFCD, RPSAP27, RP11-435F13.2, THOC7, RPL12P19, RPL7AP14, RP11-133K1.1, BTF3P8, NHERF1, NMB, APPBP2,
RAD51C, IGHE, RPS15AP40, RP11-227H15.7, RPL9P31, CEP15, RPSAP49, LMTK3, UGT1A8, RPSAP1, GYG1P3, RPL18P11, HPDL, MCCC2, AP1S1, KRT18P39, ARMC10P1, PPDPF, KRT18P68, RPSAP3, RPL4P2, SP6, MRPL41, RPL12P26, PHB1P11,
RPS6KB1, RP11-134F2.7, RP4-612B15.2, RP11-630I5.1, RP11-507E23.1, RPS10P27, RPSAP14, AC019050.1, HMGN2P13, SDSL, SLC25A43, RPSAP40, RPS2P48, RP11-6K23.1, RP11-183G22.1, GOLT1A, PIAS3, RPL7AP6, RPSAP47, RPL7AP8, RPL7AP57, RP11-140L24.3, RPS2P55, TACO1, KCNK2,
SYT3, ASCL2, AC005017.2, RP11-462L8.2, RPL5P8, RHOV, PHB1P3, ALG1L1P, COX6B1P4, RPSAP2, RP11-389O22.5, RPL13P2, RPL7AP31, RPL36AP10, RP5-1106E3.1, RPL23AP77, RP11-399E6.2, RPL13AP2, RP11-51F16.8, RPSAP15, KRT18P19, BTF3P5, INPP5J, RPL12P34, RP11-8J23.1,
ARHGDIG, RP11-438P9.2, NHP2, RPL36AP51, NME2, AP000620.1, RPL12P2, SPDEF, TDRKH, FAM131C, RP11-1O7.1, RPS3AP49, RPS2, TMEM205, SH3BGRL, C2CD4D, KRT8P7, RPSAP54, RAB3A, UQCRFS1P1, RP11-242C24.2, RPS23P9, RP11-93L14.1, AC011753.6, INAFM1,
METRN, GDPD3, ASS1P9, RP11-10G12.1, CBX1P4, CCDC47, KRT18P3, ST6GALNAC4, RP11-459A10.1, TPT1P6, AC092155.1, RPS4XP20, PSMC5, H2AJ, RPL24P2, RPS3AP41, USP32, RP11-165H4.2, KRT18P65, KRT18P64, KRT8P8, RP11-5P22.1, RP11-941H19.1, RP11-346C16.4, KRT18P42,
RP5-1118D24.2, BMP5, RPS15AP1, RPL12P35, RP11-463O9.1, CTD-2325A15.3, RP11-24H1.1, RPS3AP4, CTD-2186M15.1, RPL35P1, RPL17P44, RPL7AP30, RPS7P14, KRT8P10, GALNT6, EEF1GP2, RP11-58K22.2, RPL21P112, RP11-730G20.2, ATP5F1E, GPR150, SLC35B1, CT47A1, KRT8P20, CNIH2
